nucleus of the stria terminalis, medial division, anterior part
Mus musculus, Enrichr library Allen Brain Atlas

Set type: genes expressed above or below the brain average in a brain structure
Resource: http://www.brain-map.org/

Up-regulated or higher (301):
ZNF778, Gad2, Grk5, Thbs3, Pde9a, Rhbg, Lmod3, Erg, Leo1, Peg10, Rhbdl3, Slc23a3, Or5i1, Ptch1, Man1a, Brd1, Spg21, Zfyve26, Gpc3, Pou2f3, Rgs9bp, Coq8b, Tro, Hacl1, Tpo,
Tnfsf15, Msrb3, Pcdh11x, Ngb, Zfp207, Pnma2, Slc40a1, Gpr101, Zic5, Ccl17, Gpr6, Gfra1, Bex4, Baz1a, Map3k1, Ccdc27, Cwh43, Or51a7, Pdgfra, Ar, Crh, RNASET2, S100a6, LOC100506944, Hoxa10,
Ric8b, Gpr88, Grm7, Efna5, Pyy, Lgals12, Neu3, Evpl, Hmgb4, Bcl11b, Has2, Agbl5, Postn, Ppp1r2, Gbx1, Vwa5a, Adcy5, Pde10a, Mtm1, Lrrc2, Glt6d1, Gpr153, Wdr6, Dcx, Nrp2,
Hydin, Zmym3, C2ORF44, Zdbf2, Ly6h, Wsb1, HIST2H3A, Ccdc6, Fhl1, Rxfp3, Eef1b2, Clic4, Malt1, LOC728392, Gpr22, Tac2, Gabrg1, Fkbp10, Dlk1, Sigirr, Gpr149, Fgf6, Tgds, Tex22, KIAA1024L,
Chrm1, Sphk2, Trpc4, Ascl1, Lhx9, Dek, Rftn1, Sgsm1, Foxj1, Zcchc12, Usp11, Epm2aip1, Rgs20, Sfxn1, C11ORF94, Mest, Drd1, Magel2, Sh3gl3, Spock3, C20ORF141, Sap130, Cntln, Exosc6, Rabif,
Rgs9, C1ORF192, Cdkn2c, Tbc1d10c, Zfp667, Rps6ka2, Grin3a, Zbtb20, Wfs1, Cdk5rap3, Cartpt, Dock10, Eppin, Dync2h1, Gria1, Klhl21, Shisa7, Klhl7, Tcf3, Magohb, Itm2c, Itga11, Ecel1, Socs3, Sertad4,
Mmp12, Neto1, Pcdhga10, Usp30, Slc17a9, Nus1, Slc45a2, S100pbp, Prf1, Pdyn, Pla2g3, Jak1, C11ORF85, Slc32a1, Capn6, Igsf5, Optc, Blcap, Ccna2, Top2a, Mknk1, Ripor2, Pde1a, Or4m1, Samd14,
Lmo7, Kdm5a, Pla2g4f, C4ORF33, Plekhg2, Kcnk16, Gad1, Shmt1, C1qtnf3, Hpse2, Kif18b, Cpsf4, Tifa, Baiap3, Syt10, Sfpq, Gdpd3, Myo1a, Alcam, Fbp2, Penk, Cib4, Rtl5, Zkscan14, Usp29,
Pnoc, Ntrk1, Rcn1, Cxcr4, Unc79, Tial1, Gnai2, Frat1, Lypd1, Mrps11, Slc1a3, Reg4, Syt4, Arhgap27, Pgrmc1, Gnat3, Dct, Ca11, Frg1, Tac1, Trp73, Sgcd, Nts, Pcna, Trhde,
Rps21, Sem1, Nnat, Cebpe, Rps2, C11ORF96, Epsti1, Ptchd3, Csmd3, Ssbp4, Glra2, Ngfr, Cop1, Pex7, Apobec4, Junb, Tbx2, Pbx3, Kcnj2, Wfdc9, Sesn3, Dbn1, Xpo1, Ezr, Cybb,
Tll2, Gpr83, Nherf1, Nrip2, C16ORF52, Scn5a, Sf3b1, Serpinb9, C14ORF80, Cadm1, ZNF502, Six3, Npy2r, Pnrc2, Chrna2, Nrsn2, Pramel13, Gnb3, Cd300lg, Herc6, Apold1, Or51d1, Gtsf1l, Xpr1, Hap1,
Tm4sf20, C20ORF194, Adora2a, Ralb, Gabrq, Acox1, Wnt16, Pcdh8, Zic1, Grik3, Sox2, Cacna2d3, Aldh18a1, Col6a1, Phf13, Prlr, Zscan20, Bbox1, Fos, Lrrc15, Sardh, Gprin3, Gpr17, LOC102288414, Exoc3l2,
Hao2

Down-regulated or lower (300):
Abca5, Abcf1, Ccr9, Acot4, Adam32, Adamtsl4, Adat2, Agxt2, Aifm1, Aire, Akap10, Alg1, Ankrd33, Ap4b1, Apba1, Aplf, Aplnr, Arhgdig, Arl6ip4, Arl8b, Arsa, Asb13, Asgr1, Tat, Atg2a,
Atp5mc1, Atp6v0a4, B3gnt4, Baiap2l1, Bche, Bfar, Bhmt, C15ORF43, C16ORF59, C1ORF194, C1ORF85, C1ra, C2ORF76, Cabp2, Carmil2, Casp14, Ccdc127, Ccdc22, Ccdc8, CCL21, Cd96, Cds2, Cenatac, Cep350, Chchd5,
Chmp2b, Ciapin1, Commd5, Coq10a, Coq3, Coq6, Cox10, Cox17, Cpn2, Crtam, Csnk2b, Csrnp1, Cyp2e1, Dapk3, Dcun1d1, Ddx51, Ddx56, Dexi, Diablo, Dmgdh, Dnai1, Dock8, Dpyd, Dram1, Drg2,
Dus1l, Edf1, Elp4, Emilin2, Ephb2, Erbb2, Etnk2, Fam178b, Fdxacb1, Filip1l, Foxn2, Foxo4, Foxr2, Frmpd1, Fstl3, Gal3st4, Gale, Gdf9, Gle1, Glrx2, Gna13, Gng3, Golt1a, Gpat2, Gpr87,
Gtpbp3, Gsr, Hax1, Hddc2, Hdhd3, Hfm1, Hmgcll1, Hoga1, Hoxd12, Hps6, Icam4, Idi1, Ifna4, Igfn1, Ikbkb, Il12a, Il36g, Il5, Irf9, Itih4, Jrk, Kash5, Kbtbd12, Kcne2, Kctd14,
Kera, KIAA0020, Kif13b, Kif3c, Klc2, Laptm5, Lim2, LOC100132146, LOC102723903, Lrg1, Lrrc66, Lrrcc1, Lrrn4cl, Lyzl4, Mad2l1bp, Mafg, Marchf2, Mcm9, Mef2b, Mep1b, Mfsd6, Mgarp, Mgst3, Minpp1, Mmaa,
Mme, Mob1b, Mospd1, Mrpl18, Mrps18b, Mrps2, Mrps24, Mtfr1, Naa20, Ndufb3, Nhlrc1, Nlrp12, Nmnat1, Nop53, Nudt12, Nufip2, Optn, Or13d1, Or4d6, Or51i1, Or6a2, Osgepl1, Otc, P4ha2, Padi1,
Pam16, Pars2, Pax5, Pcdhb16, Pde6b, Pde6c, Pdia5, Pdk3, Peli3, Phpt1, Pi4k2b, Plin5, Plk1, Pno1, Pole3, Pomp, Prdx4, Prmt7, Prpf8, Prss58, Ptgir, Ptgis, Pus10, Pxmp4, Rab30,
Rabl3, Rara, Rasl11b, Rbfa, Rbm38, Rbmx, Rbpms2, REG1A, Rgs6, Rhoh, Ripor3, Rnf185, Rps6ka6, Rsrc1, Rxfp4, Sack1h, Scel, Scfd2, Sclt1, Scube3, Sec11c, Sec24b, Sftpc, Sgsh, Sh3bgrl2,
Sh3tc1, SI, Siah3, Sirt5, Slc17a3, Slc20a1, Slc22a16, Slc28a2, Slc35h1, Slc4a2, Slc4a8, Slc6a14, Slco4a1, Sms, Smyd4, Snap91, Snf8, Snx12, Spam1, Spice1, Ssu72, Stap2, Stard13, Stat1, Stc1,
Sun3, Svopl, Syap1, Tapt1, Tbc1d12, Tcf23, Tecrl, Telo2, Terb1, Tex101, Tfap4, Tgif1, Tm4sf4, Tmem128, Tmem184c, Tmem217, Tmem221, Tmem60, Tmem62, Tmem63b, Tmem9b, Tmigd1, Tmt1b, Trdn, Trim14,
Tsc22d2, Tsen2, Ttc22, Txndc15, Tyk2, Uba3, Ubap1, Ube2f, Ube3b, Ubxn8, Urb2, Usp32, Vnn1, Vps18, Wwp1, Yod1, Ypel5, Ythdf1, Zfp2, Zfp638, Zfp69, Zg16, Zmat5, ZNF184, ZNF705A
